Gene list: hsa-miR-766-3p
Species: Homo sapiens
Database: Harmonizome dataset MiRTarBase microRNA Targets
Link: http://mirtarbase.mbc.nctu.edu.tw/php/detail.php?mirtid=MIRT006264
Set type: microRNA
Association: target gene-microRNA associations from low-throughput or high-throughput microRNA targeting studies
Measurement: association by data aggregation

Genes (52):
- SLC25A12 (solute carrier family 25 member 12)
- ANAPC7 (anaphase promoting complex subunit 7)
- ZNF48 (zinc finger protein 48)
- NUP205 (nucleoporin 205)
- HNF4A (hepatocyte nuclear factor 4 alpha)
- NUDT3 (nudix hydrolase 3)
- DNMBP (dynamin binding protein)
- KMT2D (lysine methyltransferase 2D)
- CHPF2 (chondroitin polymerizing factor 2)
- BDH2 (3-hydroxybutyrate dehydrogenase 2)
- GAPDH (glyceraldehyde-3-phosphate dehydrogenase)
- LDHB (lactate dehydrogenase B)
- CNOT1 (CCR4-NOT transcription complex subunit 1)
- WDR45B (WD repeat domain 45B)
- GTF2E2 (general transcription factor IIE subunit 2)
- RPL37A (ribosomal protein L37a)
- GATAD2B (GATA zinc finger domain containing 2B)
- RPLP2 (ribosomal protein lateral stalk subunit P2)
- RPS9 (ribosomal protein S9)
- NBPF15 (NBPF member 15)
- HYOU1 (hypoxia up-regulated 1)
- ICOSLG (inducible T cell costimulator ligand)
- MPZL1 (myelin protein zero like 1)
- CDK4 (cyclin dependent kinase 4)
- LAMTOR4 (late endosomal/lysosomal adaptor, MAPK and MTOR activator 4)
- PFN1 (profilin 1)
- PKM (pyruvate kinase M1/2)
- RPL35A (ribosomal protein L35a)
- EZH1 (enhancer of zeste 1 polycomb repressive complex 2 subunit)
- KAT5 (lysine acetyltransferase 5)
- PARD3 (par-3 family cell polarity regulator)
- KPNB1 (karyopherin subunit beta 1)
- PPIE (peptidylprolyl isomerase E)
- CBX7 (chromobox 7)
- MT-CO1 (mitochondrially encoded cytochrome c oxidase I)
- TMEM120B (transmembrane protein 120B)
- XRCC6 (X-ray repair cross complementing 6)
- ANKRD52 (ankyrin repeat domain 52)
- SMUG1 (single-strand-selective monofunctional uracil-DNA glycosylase 1)
- RPL28 (ribosomal protein L28)
- TERF2 (telomeric repeat binding factor 2)
- RPL27 (ribosomal protein L27)
- MED24 (mediator complex subunit 24)
- PPP1R13B (protein phosphatase 1 regulatory subunit 13B)
- ATXN7L3 (ataxin 7 like 3)
- NOL11 (nucleolar protein 11)
- MAPK1 (mitogen-activated protein kinase 1)
- BICD2 (BICD cargo adaptor 2)
- ARFGEF2 (ARF guanine nucleotide exchange factor 2)
- NOMO3 (NODAL modulator 3)
- SCRIB (scribble planar cell polarity protein)
- AARS1 (alanyl-tRNA synthetase 1)
